# hypertension

Organism: Homo sapiens
Source: Harmonizome dataset GWASdb SNP-Disease Associations
Set type: disease
Association: gene-disease associations by manual GWAS curation
Measurement: genetic association by data aggregation from genome-wide association and other genetic association studies

Persistently high systemic arterial BLOOD PRESSURE. Based on multiple readings (BLOOD PRESSURE DETERMINATION), hypertension is currently defined as when SYSTOLIC PRESSURE is consistently greater than 140 mm Hg or when DIASTOLIC PRESSURE is consistently 90 mm Hg or more. (Experimental Factor Ontology, EFO_0000537)

Genes (1881):
POC1B, APOC1, HNF1A, MTHFR, ALDH2, IL6R, ZFAT, GCKR, HECTD4, CRP, CSK, G6PC2, NT5C2, ACE, SH2B3, TOMM40, APOE, NECTIN2, ATXN2, FES, BRAP, CABCOCO1, ARHGAP42, SLC39A8, LPL,
ZPR1, APOA5, CACNB2, NOS3, BUD13, PLCE1, NLRP3, HFE, PRKCE, GOSR2, PRKAG2, MYL2, ZNF652, LEPR, CUX2, AGT, ULK4, HK1, MECOM, TMPRSS6, CCDC63, LOC157273, ZNF532, CETP, MLXIPL,
BAG6, PLEKHG1, ATP2B1, PMS1, CLCN6, LSP1, UMOD, PLEKHA7, DOCK4, CAMK2B, APOB, CYP17A1, TREM2, GPR39, EDC4, GUCY1A1, MYO6, CASZ1, OASL, TFR2, SOX6, ABCA1, GPN1, CDH13, NR1H3,
C12orf43, SEPTIN11, SPATA31H1, PIBF1, FTO, HNF4A, ESRRG, CCN3, RORA, NCAM1, FBXL13, BCL7B, ZNF512, NPR3, MACROD2, NELL1, PLCD3, CAPZA1, RPH3A, CACNA2D3, SLC24A4, YWHAZ, PTPN2, LOC100506403, LRRC7,
MAP4, RRM2, GALNT2, PPP4R3B, IPO7, FCRL1, GPRC6A, NELFCD, PRKCA, FGD5, CACNA1H, MSRA, ABCB11, PHACTR1, TFAP2B, VTA1, TNXB, XRCC4, ARSJ, CCDC141, STK39, NFIB, MYO9B, APBB1IP, APOH,
PIEZO2, CERS6, TMEM71, ITGA11, FADS2, DLG5, KCNQ1, OR4C15, CIBAR1-DT, GSTCD, MEF2C, CDYL2, COL21A1, PKD1L3, PRC1, TMEM258, FADS1, EXT1, LOC100505902, MYO16, TCF7L2, OR5W2, NLGN1, KLF13, NMT1,
ASPG, AGBL1, GDF3, PLG, USH2A, ARHGAP29, PRRX1, LOC339529, BBS9, RPTOR, NTRK2, RRP1B, CDHR1, CCAR1, KIAA1217, ALX4, DDX50, FGGY, OR5I1, SLC22A23, LRP1B, ADAMTS14, CACNA1C, PIK3C2G, JAKMIP1,
SEC31B, SYNRG, GALNT17, MYH11, GPR83, CUBN, SDCBP2, PCDHA9, KCNMA1, SLC12A8, LDB2, UNC5CL, ABCC8, URB1, COQ6, DLC1, PARS2, PTCD3, CD36, TMC6, HERPUD1, TIAM1, SLC9A9, LMX1A, AK5,
FAM161B, SH3TC1, ARHGEF38, MPPED2, FMN2, ABTB3, WWC1, ABL2, EYA2, CNKSR3, RNF24, MIPEPP3, SLC35F1, MPZL3, GRIN2A, SBF2, TJP2, CAMK4, KDM4A, CNTN4, ARMC9, PDE1A, CUEDC1, TBC1D4, RPL6,
EGFLAM, ITGB3, ZNF639, LEF1, SLC66A2, PTPN14, CTNNA3, SLC24A3, LOC643339, CMTM8, KCNMB2, CHD2, PCDH15, ADAMTSL1, RGS6, ADARB2, MIDEAS, GPATCH2L, MYO1D, CLEC12B, TG, MARK2, ST6GAL1, TLE1, SLC6A3,
DNMT1, CCN4, MAP7, FCRL2, FGF14, MIR99AHG, PNPT1, PTGS2, TRIM54, EFCAB11, GPC6, ARRB1, YEATS4, IQSEC3, EYA4, TMC7, PKMYT1, COL8A1, S100Z, SCG5, STK32B, PLXNA4, SV2B, MORC1, SLC4A10,
ZBTB16, LDLRAD4, NRG1, MTDH, NALF1, LRRC4C, TTC7B, SYN3, MEST, THRB, GIT2, BMPR1B, ELOVL5, PHF20L1, GLIPR2, TSPO2, THSD4, PACRG, UBQLN1, RASGRF2, EML5, FSTL4, SCD5, LAMA1, LHPP,
DAB1, ZNF221, LOC339166, ODR4, CYP19A1, AGO2, STOX2, IDI2-AS1, PHB1, CSMD1, PHF10, CNTN5, MPV17, CCHCR1, LYRM4, NTMT2, RASGRP3, JAZF1, ZFP64, DTNBP1, SHANK2, USP2, TMCO1, SLC4A1, PKD1L1,
ADAM12, CRTAC1, DNAJC21, SLC39A11, MYO1E, BARX2, CLINT1, SLCO2B1, SLC26A6, HIF1A, PLCB4, CMTM7, SRGAP1, WDR4, CLTB, DAW1, NPAS2, TEKTL1, ARPP19, GTF2F2, RNF125, DSCAM, CACNA2D4, NOD1, FERMT2,
MYO3B, FREM1, KDM4C, RBM20, TMEM233, ADAMTS16, NXPH1, UBA6, TF, CD2AP, GRM5, TTC27, WWC2, PLXNA2, COL23A1, DUSP14, IRAK3, PRKG1, HAUS8, CD276, AKAP13, PVT1, IGF2R, ROBO2, RBFOX3,
SORBS3, IDNK, SERGEF, DNER, NFATC1, SLC12A3, GALNTL6, KCNJ1, NECAB1, SGCD, KLHL5, PPP2R2C, ASTN2, DOCK9, ST3GAL5, RBMS3, NAA60, PPP2R5E, FCHO1, COL4A1, RHOBTB2, CPA6, GALNT18, LNX1, MGAT4C,
DPP10, INTS12, SATB2, ANKRD11, ASIC2, FOXP1, FRMD4A, CCDC180, UNQ6494, ADD2, PROM1, KCNQ3, PARD3B, DLGAP1, YAE1, CD6, SNX29, CHN2, TMCC2, WDFY4, TP63, MAPKAPK3, RIMS1, DNAJC11, APOL4,
CFAP221, KAZN, DNAH5, TEAD1, SNHG11, MIR1-1HG, GLRX, NRXN1, ANK2, UNC13C, DRD2, ATP2B2, CCDC88A, COQ7, ACOXL, TSHZ2, FLJ46010, HDAC9, MAP3K5, SEC61B, HOTTIP, RAB6B, HPCAL1, GAB1, WIPI1,
ATRN, NEGR1, CAP2, FPR3, CHODL, MAPK10, MCMBP, SLIT3, PTPRD, PTCD1, STAC, SLC25A24, TNR, CACNB4, SEMA3C, SLC13A1, CHRNB3, PCM1, GNRHR, RAP1GDS1, EEF1A1, FRMD6, ETV6, GDF2, TTC39C,
IDI1, LARGE1, SEPTIN9, RNF144B, BTNL2, LOC100129620, ACTN1, NAV1, EMID1, IL21R, CAMK1D, ZSCAN32, FAH, ZNF618, DPYD, SH3BP4, LOC100132891, MON2, MAST3, SLC5A6, PRUNE2, NOL9, ADAM23, CDH23, CD163L1,
WNT7A, CPM, PRDM10, CYLD, INPP5F, GALNT13, VPS53, DYNC1H1, PPP2R1B, TANC2, COL28A1, CSGALNACT1, TBC1D16, ANO2, ATP6V1C2, ARID3A, TSPAN15, CAPN13, GBGT1, EIPR1, LZTR1, ZBTB42, WWOX, EFEMP2, TIPRL,
CCSER1, SLCO1B1, GNAT3, THSD7A, C19orf12, FLVCR1, CTNND2, PDE4D, BASP1, CCDC149, CXCR2, IRF6, PHTF2, PARD3, NFATC2, PRAG1, DNAH17, NPPA, FOXK1, PKHD1L1, CNTNAP2, RGS7, NEK8, ARL6IP6, PCBP3,
KLF7, SLC44A3, OPN5, GPC5, FEM1C, GRIP1, SMAD3, APLNR, LEKR1, BMP1, MESD, NTN1, BPIFB2, C8orf34, MATCAP2, ING3, UGT1A6, SOX5, UGT1A10, EPAS1, PPM1K, SCUBE1, CPAMD8, NLRP4, CDIN1,
CSF3R, KLK2, ABCC9, GRK3, OAS2, CROT, SORL1, ATRAID, GRIN2B, SAMD12, CRMP1, SYT9, SYNPR, MSI2, CELF5, AGER, LOC285000, MMP16, NCALD, RNF152, MTUS2, ODAM, CNGB1, CEMIP, FAM120A2P,
FHIT, CASP3, CYYR1, AFF3, CTDSPL, TRIM17, LOC284395, TMEM14A, PHYH, VDR, EMILIN2, STRBP, TLE3, EPB41L2, MTSS1, MICB, TMX4, USP15, RNLS, ME2, FSCN1, KIAA1549, TRDMT1, YIPF1, NAA50,
LHFPL3, EXOC6B, MYO18A, CWC22, PSD4, MRGPRE, GABRG3, MDGA2, SPAG16, MPPED1, ALG9, IL33R, MCPH1, MYT1L, BRSK2, SVOPL, HDGFL3, SEMA6A, LIPI, SGCG, ALPK2, ARNT2, NRXN3, CCBE1, MALRD1,
ZDHHC14, SGSM1, KIAA1958, PKD1L2, TRAPPC12, NBEA, FGF12, SEC23IP, COL19A1, BEAN1, LGI2, PRKN, MUCL3, PALLD, CYP4F12, VCAN, PBX3, PXDNL, SLC1A3, EXT2, PSMG4, GLT1D1, KCNK10, TLX1, UTP25,
ADAMTS12, DNAJC13, PML, ST6GALNAC5, PCSK5, GPR148, ADGRL3, FAT1, NEBL, LOC100507501, GTPBP4, CAST, RFLNA, RGS7BP, ZBTB7C, HACD3, SEMA5A, USF3, PREX2, THBS4, SORCS1, CAMTA1, ADGRD1, EMX2OS, CFAP61,
SHLD1, SKIC8, ZMYND8, SIGLEC10, TSNARE1, NF2, TSPYL6, LOC644662, OAS3, NLRP1, BMPER, RET, NAV2, RAB3GAP1, MATN2, PLA2G4E, POU6F2, DSTYK, CEP89, CA10, SMARCD2, NEDD4L, ADGRG7, SLAMF6, TRIM58,
IMPA2, CALCR, CHCHD6, CAMKMT, ERG, LINC00540, PCDH9, PRICKLE2, NIBAN2, NXPH2, CTNNA2, DOCK5, PRKD1, FIP1L1, DDX52, TNS3, ERGIC1, HUNK, FKBP15, OTOA, IDI2, SAFB, ASPH, STAT1, LENG8,
STOX1, RYR3, SCML4, ARHGAP10, IQGAP2, UOX, TMEM132D, GRK5, MTO1, CCND2, MREG, KCNH1, ZMIZ2, SDK1, PRR5L, PLCB1, GPM6A, SLIT1, GRIK2, FRAS1, SP4, ZNF26, SRPRB, FLJ40288, RNF150,
STARD13, IFTAP, ANKRD55, CAD, SLC35F3, SUCLG2, IFNAR1, FANCA, MCF2L, ASPA, COL4A2, ITPK1, MCTP1, C7, ZNF516, AMPH, COL25A1, CEP128, PDGFB, KANK1, LPP, NMUR2, LRCH1, MED12L, RAP1GAP2,
KCNB2, PLEKHA5, MAP1B, SAMD5, TYRO3, HABP2, RNF216, DNAH8, PRCD, ZNF84, TNFSF8, ZNF485, FLT1, SSC5D, MYH14, ITGA1, MTMR2, PHF13, AGTPBP1, TMCO4, RIN3, TMEM45B, GCNT1, NF1, SPACA3,
ZNF891, FOXO3, ALKBH8, ATP6V1A, AOX2P, CREB5, RYR2, LOC284294, IK, KIF26A, TDRP, DNAH9, TAP2, SAMD3, SPMIP2, LOXHD1, PGBD5, SHISA9, CFAP36, ALB, RNF144A, GABRR2, CR2, ZMYM5, PITRM1,
MARCHF10, KCNN3, PALM2AKAP2, LRP5, TMEM181, PRKG2, SYK, LIG3, PPP2R2A, KLHDC4, MARVELD2, BET1L, AGAP1, SAFB2, BACE2, BORCS8-MEF2B, PICALM, RHPN2, SLC15A1, CTBP2, DCHS2, SINHCAF, SCG3, SGSH, SACS,
CHST8, DCAF4, PDE7B, FYB1, TNS1, LOC644838, PPP6R3, EDN3, ARL5B, PAK5, NIPAL3, CCDC59, MYO10, GALNS, FRMD4B, SRPK1, SEC24D, HS3ST1, PAX4, APBB2, CGAS, NPAS3, NAT10, REPS1, MCM10,
BPIFB4, PLCH1, SCNN1G, ZNF326, TTC9, WDR7, PDSS2, CCDC85A, FYN, CNTN6, CACNA2D1, COMMD10, PLEKHS1, CPE, CDS1, PTX3, GRIP2, HSDL2, NCKAP5, MAGI1, USH1C, PEX7, SCFD1, MAPKAPK2, ERC1,
SVIL, FAM81B, EXOC5, GAPVD1, ZNRF3, BNC2, ADAM19, GALNT6, SMG6, UTRN, ADAMTS9, DSCAML1, KIFBP, SKI, ZNF462, DDX42, U2AF1, DDX60L, IFT43, KCNIP4, RALYL, WDR19, MAP3K8, SAMD4A, KRT1,
SH3GL3, ZFR2, LOC253573, RAB4A, PCSK1, CDK15, MAGI2, TMEM132C, TAFA5, ADAM33, MGLL, TATDN1, LDLRAD3, CXADR, ZMIZ1, RAP1GAP, ESD, NUMB, STX17, RAB3C, PEX5L, TTC6, SLC15A4, SLC6A2, GPATCH2,
IGF2BP2, ENTREP2, AADACL4, LINC03122, IQSEC1, APCDD1, STRADA, CYP3A4, BABAM2, ARSB, IDO1, LIPF, LCOR, PHACTR2, DOCK1, ABLIM3, NWD2, KCTD18, PSMC5, KALRN, HCG23, SNTB1, SOHLH2, LMO2, NAALADL2,
METTL25, USP24, OPCML, SLC38A3, TRIM22, CPNE4, MKLN1, PTPN9, MAPK4, REEP1, ABCC1, VPS13D, SUN5, AP1S3, CLDN24, ATP1A4, THADA, GNA14, CADPS, TNFRSF10B, GLRA3, QTGAL, SHB, CYP3A43, SLIT2,
ESRRB, ARHGEF3, MRE11, FBXO5, RBFOX1, STX8, CDYL, MORN1, ACAN, DIAPH3, ZSWIM6, LOC100506023, TRAF1, ADORA1, MLLT3, ADGB, WSCD2, NIPBL, GRM8, PDILT, LINGO2, PRRX2, WDR90, RETREG1, TECTA,
TLN2, CGNL1, AADAT, GALNT14, TMEM52B, SLC6A1, KCNN2, MTA3, PTPN5, PDE8B, RFTN1, SLC17A3, LOC100507205, PDE4B, BPIFB3, PPP1R17, NXPE4, HK2, HHAT, URM1, PIGQ, MOB3B, TMTC2, SCARF2, SLC12A5,
PARVB, RAB40C, TMEM175, RAD51B, NLRP5, MACC1, METTL15, TGFA, KIAA0408, CEP55, PSORS1C1, PIK3C2B, TMPRSS15, PKHD1, FAM76B, APOLTP, AOPEP, ERCC6L2, NRSN1, RBMS2, PITPNC1, RNH1, SGCZ, STPG2, SP110,
SYN2, TMEM128, PCSK6, PTDSS2, GREB1, CAMK2D, CEMIP2, STK31, TENM4, CWF19L2, CHST11, OR2L13, LY86-AS1, CHL1, LOC100506272, DYNC1I1, SPATA17, SDC2, CC2D1A, KIF18A, HIVEP3, NDUFAF6, ATP8B3, MLIP, TXNL4A,
MX1, ZHX2, NFASC, UQCC1, HAGH, LTBP1, BACH2, SLC16A6, TSPAN5, PKD2L1, GULP1, GABRB2, LAMP3, TMEM106B, NUMA1, SMG7, GZMK, TBXAS1, FRMPD1, QRICH2, NOVA1, VEPH1, EMP2, MYO1B, ITPR1,
LOC100507560, NTF3, TNNT3, UNC5C, TMEM163, TNFRSF11A, SUMF1, DNAI3, CELF2, DNM3, ALOX5, RNF8, CYP2B7P, POMT2, CPLANE1, PIP5K1B, LINC03033, MBNL2, LIPA, LOC646736, CEP57, IDUA, LINC00309, TRIO, ANO1,
FAM53B, DTNB, PIK3CD, ABCB5, ADORA3, SEZ6L, STK10, TLR3, NRCAM, NKAIN2, GALNT5, NFAM1, COL9A1, CCDC69, THSD7B, GABRB3, SLC6A20, DLG2, TAOK3, SLC45A2, ODAD2, SMPD3, FLJ33534, PNPLA1, MAN2A2,
GRIK4, GARNL3, NSMCE2, TARS1, AUTS2, VASH2, ENAM, APP, VGLL4, CDH8, PPP1R37, OLFML1, TBL2, CACNA1S, TEKT5, CTTNBP2NL, CCDC73, SORCS2, E2F7, ROBO4, DYM, BAZ1A, CCDC88B, SHLD2, TPP2,
OTUD7A, RXYLT1, PPP1R9A, TTLL1, ASGR2, TIMM22, RTP4, CFAP95, CYRIB, NDRG1, RGSL1, LDAH, TMCC3, ADAMTS5, ZCCHC4, ZNF611, OCA2, ARHGAP31, SCIN, CARD10, VPS35L, ESR1, ABHD17C, EMC8, PDE9A,
DDX31, KCTD16, CDH12, ANKDD1B, NMNAT2, STEAP1B, KIAA0930, C13orf42, FARP1, BDH1, TMEM266, EXOC2, CAMK2A, CNTN2, OSBPL3, RASA3, SOST, CACNA1D, OTX2-AS1, MYO7A, EBF3, CACNG3, HEXB, DCDC2, ADRB1,
HECW1, SLC28A3, ANO3, WDR49, DAPK1, FBXO7, RELCH, SPECC1L, TNKS, C1orf21, YTHDC1, GRAMD1B, C14orf132, RHOJ, HS3ST4, CDON, TRIM23, PPWD1, PTPRM, DTX1, LY86, SFT2D1, SLC14A1, PAX6, PPFIA2,
ARHGAP12, ZFYVE1, PGR, M6PR, RGS9, DRC9, ZNRF1, AOX1, REXO2, EPHB2, C9, STK3, FAM184B, ADARB1, ALPK1, VRK1, CRACD, CHMP4C, DSC1, ELMO1, SLC13A3, KLF6, MTHFD1L, JARID2, KCNK9,
NRAP, FOXA1, ITPR2, ACOT11, KIAA0825, TTC39B, COL6A3, SLC17A8, ELANE, GRM1, PGM2L1, KCNQ2, COLGALT2, COL24A1, MFHAS1, MAD1L1, LTF, SPATA13, CYP4F3, FMNL2, SBNO2, PRKCG, RUNX1, AKR1C3, LINC01121,
HDAC4, FREM2, RUNX2, SPTBN1, KCNJ6, BCHE, MEGF11, EYS, PAK4, PDE1C, SLC8A1, SOS1, DNAH11, DNAJC15, COL26A1, TRPC3, ERP27, CHST9, SCNN1A, MAT1A, GNAO1, ZFYVE28, LINC00548, CASS4, MYL12A,
LRRC2, ABCA4, DSG4, CNTN1, REXO6P, DGKI, PARD6G, ADAMTS8, XKR5, TLL1, WRN, KSR2, L3MBTL4, CSMD3, SH3PXD2A, PDZD2, TOR1B, PADI1, HLCS, ALK, MAP3K20, TEX101, EXOC4, SYNE2, ZNF385B,
RSU1, ATP2C2, LOC340357, TTN, LINC00558, NYNRIN, CDH17, PPP2R2B, DMRT3, TRPM8, PFKP, TRMT9B, ABCA13, PIGN, ANXA5, RBM7, CACNA1E, DGKB, RCSD1, LIN7A, SLC18A2, BZW2, PDLIM5, SCLT1, ATP6V1B1,
MAP2K2, RCAN1, CLMN, MC2R, ST3GAL4, CERS3, URGCP, CCDC148, SQOR, AJAP1, ABR, SLC30A8, GUSBP11, ANO4, TARS3, CLNK, WWTR1, RNF26, PTPN11, TRAFD1, ATXN7L1, GLP1R, GYS2, CCDC102B, LOC643542,
SKAP1, GRM7, EDEM1, MAN1A1, TNC, NDUFA10, DNAH14, EVI5L, CENPK, MS4A1, CNTLN, TASP1, IL33, EIF6, EVC2, FMO2, DPPA4, OSBPL10, TNFAIP8, CFAP46, NREP, DKK3, SOX2-OT, WLS, RPAP3,
CLIP4, KMO, ZHX3, ZNF45, BCL2L15, NELL2, CADM1, VPS13B, IL17RB, SCN2B, VANGL1, NR4A3, C16orf78, MUSK, GRID2, RORC, WARS2, MYO5B, UTP15, NBN, SCLY, FRA10AC1, PLAGL1, GUCY1B1, CD86,
LAMA2, DMXL2, GAK, DOCK7, MIR3936HG, SLC22A4, SIRT3, PDCD10, IQUB, PXDN, C12orf56, FBXO40, TRIM27, LAMA4, PBX1, POC5, RGS17, TIE1, COBL, LRMDA, TBX5, CYP46A1, TRIM24, MAPT, LGR6,
DHCR24, DMRT1, GM2A, PTPRN2, C4orf33, OSBPL6, ABTB2, OVCH1, BHMT, TGFBR3, KCNH8, EGF, SLCO3A1, UNC5D, LOC100505938, NCF4, AGBL4, ADCY2, PTPRZ1, ELSPBP1, ZNF189, RIN2, NTM, LINC00290, RCAN3AS,
ANXA3, ITPKB, FER1L6-AS1, CNPY3, CAB39, LRRC3B, CIITA, PTPRT, IMP4, DYNC2H1, ABI3BP, ZNF775, C1QTNF2, SLC2A11, PGRMC2, METAP1, BFSP2, NFIC, LOC283038, SLC25A48, DOK6, FBXL7, VTI1A, PCNX2, ZMAT4,
FILIP1, TPR, TRIM9, GNAQ, PUS7, FSTL5, CPXM2, GPRC5D, RNF11, KIF6, LOXL2, ARHGEF10, NDUFC2-KCTD14, BAK1, PPP1R12A, HPCA, PIK3R1, C20orf96, CR1L, MBP, SEC16B, LOC100288974, HSD17B12, CARNMT1, OPA3,
HIP1, SLC16A12, FAM107B, PYGL, PLIN3, FHOD3, ZNF716, LAMC3, GDI2, NAV3, LOC388813, RGL4, OPN1SW, RGS8, CLK3, ELF5, ZNF331, EPN2, MYOM2, MLYCD, LOC100506016, ARID3B, MNAT1, AFG1L, ANK3,
SNAP25, FETUB, SULF1, NBAS, CRX, HRH2, CELF4, CASKIN2, RSPO2, CDKN2B-AS1, ANTXR1, ZCCHC14, NINJ2, CES4A, AFG2A, PID1, PADI4, EDNRA, NFKBIZ, STARD9, RELN, ARAP2, LOC729911, LRRTM4, UBASH3B,
DROSHA, CDK14, CLSTN2, MPP4, GLDN, VAX2, ELP4, ZNF592, ZNF529, FAT2, MAP3K1, KCNIP1, IGF1R, ST6GALNAC3, EMSY, EDC3, UBL7, OR5AK2, SLC22A2, HTRA1, LMNB1, CFL1P1, IRF2, GLTP, EGFL7,
EIF3H, MARCHF1, DNAJC24, SLCO2A1, ENOSF1, DNAJA4, RIT2, TNFSF12, TCERG1, KCNE1, FBXO47, AHRR, PTH2R, STIM1, STON1, KLK5, ZBTB46, DKKL1, BMP6, LRRK1, SPATS2L, SPOCK3, DSCR8, MAP2K5, GLP2R,
PABPC1L, LVRN, GRAMD2B, SLC7A1, CERS4, FOCAD, SCHIP1, SLC43A1, DOP1B, MEIS1, SULT6B1, APOBEC3H, IL2RB, CSNK1E, CD101, CHRNB1, RAI14, SPEF2, TMEM131L, C4BPA, ABCC4, TSPAN11, POLDIP3, GALNT10, RNF182,
SIPA1L2, NRP1, CDHR2, MICAL3, PFKFB3, CPNE5, BPIFC, FAM117A, FCAR, KCNK2, STAT4, KRT74, COL6A4P2, NFIA, FNDC3B, MAML2, NPVF, NTN4, CMIP, PPM1H, PRKCZ, VNN1, ZNF423, AKAP7, COBLL1,
MAN1C1, DSEL, KLHL22, COL27A1, MXRA7, ANKRD26, WDSUB1, PPIL2, ZNF460, CCDC178, RAB12, ATL2, IMPG1, TBPL1, PDE10A, HEBP1, VAT1L, HMGCR, ZNF664-RFLNA, MSR1, MYO18B, MAP3K13, KCNS3, ENPP1, TRIM62,
ADPRM, CENPH, CDH18, ATP8A2, ATP1A2, CCDC60, UBAC2, RIMS3, AP3D1, ONECUT3, HLA-C, SUSD6, RALGDS, RAPGEF4, DCP1B, AK8, CLYBL, CAND2, OR5AU1, CLCN2, KCNB1, MAP3K21, KRT77, NNT, FAM194C,
ZNF180, DDIT4L, LINC00545, PHYKPL, MYO15A, DCDC2C, ABCB1, ECE1, ZNF385D, PLCL2, SLC26A9, MTRF1, ARHGAP22, ABCF2, ASB18, TENT2, CACNG5, KLF11, PDIA4, PTPN3, GHR, EML6, LOC100505776, KLHL1, ADAMTSL3,
PTN, ZW10, DBX2, PRR29, DOT1L, SNTG1, ANKS6, PLPPR1, LINC00578, IRAG2, HAO1, EFR3A, TMPRSS2, CLIC5, ATXN1, C9orf40, TACC2, MYH6, SNX31, ARHGAP39, ASS1, STK38L, DRICH1, DLG1, ASB15,
ERCC1, MORN5, DCUN1D3, SETBP1, SPAM1, ESF1, METAP2, TECPR2, SLC14A2, PLPP3, NOM1, TMEM63C, GABRR3, WDR43, ZBTB2, CASR, TBC1D5, PDGFRB, KCND3, ELOVL6, LRP5L, INSIG2, MYCBP2, ZNF295-AS1, MCM8,
INVS, SFR1, MUC22, ERP44, LMNTD1, ADRA1D

Link: http://jjwanglab.org/gwasdb/gwasdb2/gwasdb2/go_trait/DOID:10763
